Organism: Homo sapiens
Source: Alliance of Genome Resources disease annotations
Evidence codes: IAGP association of genotype and phenotype; IEP expression pattern

Associated genes (4):
- APOB (apolipoprotein B): implicated, IAGP PMID:18296645
- APOE (apolipoprotein E): implicated, IAGP PMID:18296645
- MIR31 (microRNA 31): marker, IEP PMID:29860474
- TJP1 (tight junction protein 1): marker, IEP PMID:19184677

Further genes annotated to more specific terms (116):
- MIR155 (microRNA 155)
- MMP9 (matrix metallopeptidase 9)
- NAT2 (N-acetyltransferase 2)
- PPIA (peptidylprolyl isomerase A)
- PAWR (pro-apoptotic WT1 regulator)
- MKI67 (marker of proliferation Ki-67)
- RUNX1 (RUNX family transcription factor 1)
- KRT7 (keratin 7)
- RASSF8 (Ras association domain family member 8)
- ATG101 (autophagy related 101)
- PTEN (phosphatase and tensin homolog)
- ALB (albumin)
- ANXA8 (annexin A8)
- MUC16 (mucin 16, cell surface associated)
- PPP3CA (protein phosphatase 3 catalytic subunit alpha)
- NOTCH1 (notch receptor 1)
- KMT2C (lysine methyltransferase 2C)
- RAC1 (Rac family small GTPase 1)
- APOA1 (apolipoprotein A1)
- BRAF (B-Raf proto-oncogene, serine/threonine kinase)
- ASPH (aspartate beta-hydroxylase)
- RNF39 (ring finger protein 39)
- MUC5B (mucin 5B, oligomeric mucus/gel-forming)
- MUC5AC (mucin 5AC, oligomeric mucus/gel-forming)
- TEP1 (telomerase associated protein 1)
- CDKN2A (cyclin dependent kinase inhibitor 2A)
- EZH2 (enhancer of zeste 2 polycomb repressive complex 2 subunit)
- MSLN (mesothelin)
- NOS2 (nitric oxide synthase 2)
- PRRG4 (proline rich and Gla domain 4)
- HDAC6 (histone deacetylase 6)
- FAS (Fas cell surface death receptor)
- SOX17 (SRY-box transcription factor 17)
- HSP90AA1 (heat shock protein 90 alpha family class A member 1)
- IDH2 (isocitrate dehydrogenase (NADP(+)) 2)
- PBRM1 (polybromo 1)
- RUNX3 (RUNX family transcription factor 3)
- TGFBR2 (transforming growth factor beta receptor 2)
- WDHD1 (WD repeat and HMG-box DNA binding protein 1)
- LCN2 (lipocalin 2)
- PRSS2 (serine protease 2)
- GSTM1 (glutathione S-transferase mu 1)
- OSBP2 (oxysterol binding protein 2)
- MUC4 (mucin 4, cell surface associated)
- EPO (erythropoietin)
- FUT1 (fucosyltransferase 1 (H blood group))
- MET (MET proto-oncogene, receptor tyrosine kinase)
- MIR494 (microRNA 494)
- MUC3A (mucin 3A, cell surface associated)
- MTHFR (methylenetetrahydrofolate reductase)
- INS (insulin)
- APC (APC regulator of Wnt signaling pathway)
- BECN1 (beclin 1)
- IL1R2 (interleukin 1 receptor type 2)
- XPO1 (exportin 1)
- MUC6 (mucin 6, oligomeric mucus/gel-forming (gene/pseudogene))
- ABCC2 (ATP binding cassette subfamily C member 2)
- GATA6 (GATA binding protein 6)
- NCAM1 (neural cell adhesion molecule 1)
- KRAS (KRas proto-oncogene, GTPase)
- UGT1A9 (UDP glucuronosyltransferase family 1 member A9)
- IL6 (interleukin 6)
- ANXA2 (annexin A2)
- PIR (pirin)
- DACT2 (dishevelled binding antagonist of beta catenin 2)
- FGF2 (fibroblast growth factor 2)
- TERC (telomerase RNA component)
- CYCS (cytochrome c, somatic)
- ARID1A (AT-rich interaction domain 1A)
- WNT9A (Wnt family member 9A)
- MDM2 (MDM2 proto-oncogene)
- SMAD4 (SMAD family member 4)
- TTR (transthyretin)
- GSTP1 (glutathione S-transferase pi 1)
- PANX2 (pannexin 2)
- NR1H4 (nuclear receptor subfamily 1 group H member 4)
- ADRB2 (adrenoceptor beta 2)
- PTGS2 (prostaglandin-endoperoxide synthase 2)
- KIT (KIT proto-oncogene, receptor tyrosine kinase)
- SLC7A5 (solute carrier family 7 member 5)
- RNF43 (ring finger protein 43)
- FASLG (Fas ligand)
- FUT2 (fucosyltransferase 2 (H blood group))
- CST1 (cystatin SN)
- MIR152 (microRNA 152)
- REG1A (regenerating family member 1 alpha)
- HSP90AB1 (heat shock protein 90 alpha family class B member 1)
- MIR192 (microRNA 192)
- HGF (hepatocyte growth factor)
- SOCS3 (suppressor of cytokine signaling 3)
- MGMT (O-6-methylguanine-DNA methyltransferase)
- TNC (tenascin C)
- FSCN1 (fascin actin-bundling protein 1)
- EPOR (erythropoietin receptor)
- MUC1 (mucin 1, cell surface associated)
- OGG1 (8-oxoguanine DNA glycosylase)
- BAP1 (BRCA1 associated deubiquitinase 1)
- LRP1B (LDL receptor related protein 1B)
- SOX2 (SRY-box transcription factor 2)
- MIR21 (microRNA 21)
- TNFAIP3 (TNF alpha induced protein 3)
- TGFB1 (transforming growth factor beta 1)
- THBS1 (thrombospondin 1)
- SLC4A4 (solute carrier family 4 member 4)
- MIR221 (microRNA 221)
- SLC60A1 (solute carrier family 60 member 1)
- IL4R (interleukin 4 receptor)
- OSBPL7 (oxysterol binding protein like 7)
- PRSS56 (serine protease 56)
- MIR200B (microRNA 200b)
- MUC2 (mucin 2, oligomeric mucus/gel-forming)
- PREX2 (phosphatidylinositol-3,4,5-trisphosphate dependent Rac exchange factor 2)
- ALOX5 (arachidonate 5-lipoxygenase)
- MMP2 (matrix metallopeptidase 2)
- FOXP3 (forkhead box P3)
- GNAS (GNAS complex locus)

Disease: bile duct cancer
A biliary tract cancer that is located in the bile duct.
Identifier: DOID:4606
Synonyms: bile duct cancers; bile duct tumor; Ca extrahepatic bile ducts; cancer of bile duct; cancer of the bile duct; malignant neoplasm of the extrahepatic bile duct
Parent terms: is a biliary tract cancer; is a Bile Duct Neoplasms
Child terms with annotated genes: bile duct carcinoma (116)
